GO term: DNA synthesis involved in UV-damage excision repair
Species: Mus musculus
Database: Gene Ontology annotations
Description: Any DNA synthesis that is involved in UV-damage excision repair.
Identifier: GO:1904161
Synonyms: DNA synthesis involved in UV-damaged DNA endonuclease-dependent excision repair; DNA synthesis involved in UVDE-dependent excision repair; DNA synthesis involved in UVER
Parent terms: is a DNA synthesis involved in DNA repair; part of UV-damage excision repair
Aspect: biological process
Evidence codes: IBA biological aspect of ancestor; IMP mutant phenotype; ISS sequence or structural similarity

Genes annotated directly (2):
- Pold3 (polymerase (DNA-directed), delta 3, accessory subunit): involved in, IBA
- Trex1 (three prime repair exonuclease 1): acts upstream of or within, IMP PMID:23993650

Shown not to apply (1):
- Pola1 (polymerase (DNA directed), alpha 1): involved in, ISS
